Organism: Homo sapiens
Source: Comparative Toxicogenomics Database

Marker or mechanism genes (8):
- CD79B (CD79b molecule): OMIM 612692
- TCF3 (transcription factor 3): OMIM 616941
- CD19 (CD19 molecule): PMID 16672701
- CD79A (CD79a molecule): OMIM 613501
- BLNK (B cell linker): OMIM 613502
- IGHM (immunoglobulin heavy constant mu): OMIM 601495
- IGLL1 (immunoglobulin lambda like polypeptide 1): OMIM 613500
- LRRC8A (leucine rich repeat containing 8 VRAC subunit A): OMIM 613506

Therapeutic target genes (1):
- BTK (Bruton tyrosine kinase): PMID 15142874

Disease: Agammaglobulinemia
Identifier: MESH:D000361
